Organism: Mus musculus
Source: Alliance of Genome Resources disease annotations
Evidence codes: IEA electronic annotation

Associated genes (1):
- Thpo (thrombopoietin): implicated via orthology, IEA based on THPO (Hsa)

Disease: congenital amegakaryocytic thrombocytopenia 2
A thrombocytopenia characterized by thrombocytopenia with progression to pancytopenia, aplastic anemia, and bone marrow failure that has material basis in homozygous mutation in the THPO gene on chromosome 3q27.
Identifier: DOID:0061002
Synonyms: CAMT2
Parent terms: is a congenital amegakaryocytic thrombocytopenia
